GO term: AMP deaminase activity
Species: Rattus norvegicus
Database: Gene Ontology annotations
Description: Catalysis of the reaction: AMP + H2O = IMP + NH4+.
Identifier: GO:0003876
Synonyms: adenylate deaminase reaction
Parent terms: is a adenosine-phosphate deaminase activity
Aspect: molecular function
Evidence codes: EXP inferred from experiment; IBA biological aspect of ancestor; IDA direct assay; IEA electronic annotation; ISO sequence orthology

Genes annotated directly (3):
- Ampd3 (adenosine monophosphate deaminase 3): enables, IDA PMID:9291127; IEA; IBA; ISO
- Ampd1 (adenosine monophosphate deaminase 1): enables, EXP PMID:11102975; IDA PMID:9133604; IEA; IBA; 1 more
- Ampd2 (adenosine monophosphate deaminase 2): enables, IEA; IBA; ISO
